Organism: Arabidopsis thaliana
Source: Gene Ontology annotations
Aspect: biological process
Evidence codes: IMP mutant phenotype

Genes annotated directly (1):
- ADH1 (alcohol dehydrogenase 1): involved in, IMP PMID:12857811

GO term: positive regulation of cellular response to hypoxia
Any process that activates or increases the frequency, rate or extent of cellular response to hypoxia.
Identifier: GO:1900039
Synonyms: activation of cellular response to hypoxic stress; activation of cellular response to lowered oxygen tension; positive regulation of cellular response to hypoxic stress; positive regulation of cellular response to lowered oxygen tension; up regulation of cellular response to hypoxic stress; up regulation of cellular response to lowered oxygen tension
Parent terms: is a positive regulation of cellular process; is a positive regulation of response to stimulus; is a regulation of cellular response to hypoxia
Regulates: positively regulates cellular response to hypoxia
